# Charcot-Marie-Tooth disease recessive intermediate D

Organism: Rattus norvegicus
Source: Rat Genome Database disease ontology annotations
Evidence codes: ISO sequence orthology; ISS sequence or structural similarity

A Charcot-Marie-Tooth disease intermediate type that has material basis in homozygous mutation in the COX6A1 gene on chromosome 12q24.

Genes annotated directly (1):
- Cox6a1 (cytochrome c oxidase subunit 6A1): ISO from OMIM; ISO from ClinVar PMID:25152455; ISS from MouseDO

Identifier: DOID:0110203
Synonyms: autosomal recessive intermediate Charcot-Marie-Tooth disease D; autosomal recessive intermediate Charcot-Marie-Tooth disease type D; CMTRID; COX6A1-RELATED CONDITION; RI-CMT type D
Parent terms: is a Charcot-Marie-Tooth disease intermediate type; is a autosomal recessive disease
